Organism: Homo sapiens
Source: Harmonizome dataset GO Biological Process Annotations
Set type: biological process
Association: gene-biological process associations from curated gene annotations
Measurement: association by literature curation

Genes (14):
ABCA7, APOE, CLU, GSAP, HAP1, LRRTM3, NOD2, NR1H4, OLFM1, PGAM1, PICALM, PRKCD, SORL1, TMED10

Gene list: regulation of cellular amide metabolic process
Any process that modulates the frequency, rate or extent of the chemical reactions and pathways involving amides. (Gene Ontology, GO_0034248)
Link: http://amigo.geneontology.org/amigo/term/GO:0034248
